microRNA set: interleukin-6 receptor activity (GO:0004915)
Species: Mus musculus
Database: miEAA, GO Annotations indirect mature

microRNAs (10):
mmu-miR-1199-5p mmu-miR-130a-3p mmu-miR-142a-3p mmu-miR-149-5p mmu-miR-155-5p mmu-miR-1896 mmu-miR-1934-5p mmu-miR-24-3p mmu-miR-301b-3p mmu-miR-425-5p
